Organism: Rattus norvegicus
Source: Gene Ontology annotations
Aspect: biological process
Evidence codes: IEA electronic annotation; ISO sequence orthology

Genes annotated directly (2):
- Mcm9 (minichromosome maintenance 9 homologous recombination repair factor): involved in, IEA; ISO
- Mcm8 (minichromosome maintenance 8 homologous recombination repair factor): involved in, IEA; ISO

GO term: recombinational interstrand cross-link repair
Removal of a DNA interstrand crosslink (a covalent attachment of DNA bases on opposite strands of the DNA) and restoration of the DNA by a mechanism that involves the exchange, reciprocal or nonreciprocal, of genetic material between the broken DNA molecule and a homologous DNA region.
Identifier: GO:0036298
Synonyms: recombination-dependent interstrand cross-link repair
Parent terms: is a recombinational repair; is a interstrand cross-link repair
